Organism: Escherichia coli K-12
Source: Gene Ontology annotations
Aspect: cellular component
Evidence codes: IBA biological aspect of ancestor; IDA direct assay; IEA electronic annotation; IMP mutant phenotype; IPI physical interaction

Genes annotated directly (34):
- rplL: part of, IDA PMID:4587209; IDA PMID:4942547; IPI PMID:4942547; IBA
- rplO: part of, IDA PMID:4942547; IPI PMID:4942547; IBA
- rplB: part of, IDA PMID:3297162; IDA PMID:4942547; IPI PMID:4942547; IBA
- rplJ: part of, IDA PMID:4942547; IPI PMID:4942547; IBA
- rplQ: part of, IDA PMID:3297162; IDA PMID:4942547; IPI PMID:4942547; IBA
- rpmD: part of, IDA PMID:3297162; IDA PMID:4942547; IPI PMID:4942547; IBA
- rpmH: part of, IDA PMID:3298242; IPI PMID:4942547
- rplM: part of, IDA PMID:4942547; IPI PMID:4942547; IBA
- rpmG: part of, IDA PMID:3297162; IDA PMID:4942547; IPI PMID:4942547; IBA
- rplW: part of, IDA PMID:3297162; IDA PMID:4942547; IPI PMID:4942547; IBA
- rplK: part of, IDA PMID:3297162; IDA PMID:4942547; IPI PMID:4942547; IDA PMID:7004866; 1 more
- rplS: part of, IDA PMID:3297162; IDA PMID:4942547; IPI PMID:4942547; IBA
- rplA: part of, IDA PMID:3297162; IDA PMID:4942547; IPI PMID:4942547; IBA
- rplN: part of, IDA PMID:4922286; IDA PMID:4942547; IPI PMID:4942547; IBA
- rpmI: part of, IDA PMID:3298224; IPI PMID:4942547; IBA
- rplX: part of, IDA PMID:3297162; IDA PMID:4942547; IPI PMID:4942547; IBA
- rplF: part of, IDA PMID:3297162; IDA PMID:4942547; IPI PMID:4942547; IBA
- rpmJ: part of, IDA PMID:26261349; IPI PMID:4942547; IBA
- rplP: part of, IDA PMID:3297162; IDA PMID:4942547; IPI PMID:4942547; IBA
- rpmB: part of, IDA PMID:3297162; IDA PMID:4942547; IPI PMID:4942547; IBA
- rplV: part of, IDA PMID:4942547; IPI PMID:4942547; IBA
- rpmE: part of, IDA PMID:10556732; IDA PMID:4942547; IPI PMID:4942547
- rpmC: part of, IDA PMID:3297162; IDA PMID:4942547; IPI PMID:4942547; IBA
- ykgM: part of, IDA PMID:30359641; IDA PMID:32559334; IPI PMID:4942547
- rplR: part of, IDA PMID:4942547; IPI PMID:4942547; IBA
- rplC: part of, IDA PMID:3297162; IDA PMID:4942547; IPI PMID:4942547; IBA
- rpmA: part of, IDA PMID:11673426; IDA PMID:3297162; IDA PMID:4942547; IPI PMID:4942547; 2 more
- rplE: part of, IDA PMID:4942547; IPI PMID:4942547; IBA
- rplY: part of, IDA PMID:3297162; IDA PMID:4942547; IPI PMID:4942547; IBA
- rplI: part of, IDA PMID:4942547; IPI PMID:4942547; IBA
- rpmF: part of, IDA PMID:3297162; IDA PMID:4942547; IPI PMID:4942547; IBA
- rplU: part of, IDA PMID:4942547; IPI PMID:4942547; IBA
- rplT: part of, IDA PMID:4942547; IPI PMID:4942547; IMP PMID:8628231; IBA
- rplD: part of, IDA PMID:4942547; IPI PMID:4942547; IBA

GO term: cytosolic large ribosomal subunit
The large subunit of a ribosome located in the cytosol.
Identifier: GO:0022625
Parent terms: is a large ribosomal subunit; part of cytosolic ribosome
